adenyl-nucleotide exchange factor activity
Candida tropicalis MYA-3404, Gene Ontology annotations

Binds to and stimulates the hydrolysis and exchange of adenyl nucleotides by other proteins.

Identifier: GO:0000774
Parent terms: is a ATPase regulator activity
Aspect: molecular function
Evidence codes: IEA electronic annotation

Genes annotated directly (2):
- MGE1 (Mge1p): enables, IEA
- MSI3 (adenyl-nucleotide exchange factor): enables, IEA
